# Natural killer cell, Bone marrow, B-Acute Lymphoblastic Leukemia

Organism: Mus musculus
Source: CellMarker 2.0
Tissue: Bone marrow
Condition: B-Acute Lymphoblastic Leukemia

Marker genes (8):
- Adamts14 (ADAM metallopeptidase with thrombospondin type 1 motif 14): experiment (PMID 32470390)
- Klra8 (killer cell lectin-like receptor, subfamily A, member 8): experiment (PMID 32470390)
- Klrb1 (killer cell lectin-like receptor subfamily B member 1): experiment (PMID 32470390)
- Klrb1a (killer cell lectin-like receptor subfamily B member 1A): experiment (PMID 32470390)
- Klrb1b (killer cell lectin-like receptor subfamily B member 1B): experiment (PMID 32470390)
- Klrd1 (killer cell lectin-like receptor, subfamily D, member 1): experiment (PMID 32470390)
- Ncr1 (natural cytotoxicity triggering receptor 1): experiment (PMID 32470390)
- Xcl1 (chemokine (C motif) ligand 1): experiment (PMID 32470390)

Cell Ontology: CL:0000623
Papers: Extensive Remodeling of the Immune Microenvironment in B-cell Acute Lymphoblastic Leukemia. Cancer cell 2020 (PMID 32470390)
